synapse pruning
Homo sapiens, Harmonizome dataset GO Biological Process Annotations 2025

Link: http://amigo.geneontology.org/amigo/term/GO:0098883
Set type: biological process
Association: gene-biological process associations from curated gene annotations
Measurement: association by literature curation

Genes (9):
- CX3CL1 (C-X3-C motif chemokine ligand 1)
- C3 (complement C3)
- ITGAM (integrin subunit alpha M)
- CX3CR1 (C-X3-C motif chemokine receptor 1)
- DKK1 (dickkopf Wnt signaling pathway inhibitor 1)
- C1QA (complement C1q A chain)
- C1QC (complement C1q C chain)
- C1QB (complement C1q B chain)
- TREM2 (triggering receptor expressed on myeloid cells 2)
